pyrimidine deoxyribonucleoside triphosphate catabolic process
Dictyostelium discoideum, Gene Ontology annotations

The chemical reactions and pathways resulting in the breakdown of pyrimidine deoxyribonucleoside triphosphate, a compound consisting of a pyrimidine base linked to a deoxyribose sugar esterified with triphosphate on the sugar.

Identifier: GO:0009213
Synonyms: pyrimidine deoxyribonucleoside triphosphate breakdown; pyrimidine deoxyribonucleoside triphosphate catabolism; pyrimidine deoxyribonucleoside triphosphate degradation
Parent terms: is a pyrimidine nucleoside triphosphate catabolic process; is a pyrimidine deoxyribonucleoside triphosphate metabolic process
Child terms with annotated genes: dUTP catabolic process (1)
Aspect: biological process
Evidence codes: ISS sequence or structural similarity

Genes annotated directly (1):
- dut (dUTP diphosphatase): acts upstream of or within, ISS
